Organism: Homo sapiens
Source: Orphanet rare diseases and associated genes

Associated genes (1):
- MSN (moesin): disease-causing germline mutation(s), PMID:27405666

Disease: Combined immunodeficiency due to Moesin deficiency
A rare combined T and B cell immunodeficiency characterized by childhood onset of recurrent bacterial and varicella zoster virus infections. Eczema and recurrent molluscum have also been reported. Laboratory studies reveal profound and persistent lymphopenia, hypogammaglobulinemia, poor immune response to vaccine antigens, and fluctuating neutropenia.
Identifier: ORPHA:504530
Parent terms: is a Combined immunodeficiency with low B cells and hypogammaglobulinemia
